Organism: Homo sapiens
Source: DisGeNET, all sources
Class: Disease or Syndrome

Score 0.3 or more (2):
PSTPIP1 IL1B

Score below 0.1, mostly text-mined (19):
MEFV IL1A S100A8 ABCC8 TNF ABCC11 NLRP3 DCC FXN GLI3 MVK PAPPA PTPN12 FOSL1 PTPN18 ENFL2 RIPK4 RABEP2 CIBAR1

Disease: Pyogenic Arthritis, Pyoderma Gangrenosum and Acne
UMLS: C1858361
